Organism: Xenopus laevis
Source: Xenbase phenotype annotations

Genes whose perturbation gives this phenotype (2):
- atp4a.L (ATPase H+/K+ transporting subunit alpha L homeolog): morpholino injection PMID:25848696
- atp4a.S (ATPase H+/K+ transporting subunit alpha S homeolog): morpholino injection PMID:25848696

Phenotype: abnormal cilium morphology in the multiciliated epidermal cell
A morphological abnormality of the cilium in the multiciliated epidermal cell.
Identifier: XPO:0133440
Synonyms: Abnormal morphology of the cilium in the multiciliated epidermal cell
